# C1orf56

Organism: Homo sapiens
Source: miEAA, NPInter mature

microRNAs (32):
- hsa-miR-103a-2-5p
- hsa-miR-106a-3p
- hsa-miR-106b-3p
- hsa-miR-1269a
- hsa-miR-1322
- hsa-miR-142-3p
- hsa-miR-17-3p
- hsa-miR-199b-5p
- hsa-miR-20a-3p
- hsa-miR-20b-3p
- hsa-miR-216a-3p
- hsa-miR-3117-3p
- hsa-miR-3147
- hsa-miR-32-3p
- hsa-miR-34c-3p
- hsa-miR-365a-3p
- hsa-miR-378a-3p
- hsa-miR-378b
- hsa-miR-378c
- hsa-miR-382-3p
- hsa-miR-422a
- hsa-miR-519d-3p
- hsa-miR-526b-3p
- hsa-miR-561-3p
- hsa-miR-590-3p
- hsa-miR-629-3p
- hsa-miR-633
- hsa-miR-656-3p
- hsa-miR-675-3p
- hsa-miR-9-3p
- hsa-miR-93-3p
- hsa-miR-942-5p
